microRNA set: GO0007519 skeletal muscle tissue development
Species: Mus musculus
Database: miEAA, miRWalk GO mature

microRNAs (48):
mmu-miR-128-3p, mmu-miR-425-5p, mmu-miR-449a-5p, mmu-miR-324-3p, mmu-miR-181a-5p, mmu-miR-297a-5p, mmu-miR-27b-3p, mmu-miR-149-5p, mmu-miR-133a-3p, mmu-miR-497a-5p, mmu-miR-141-3p, mmu-miR-340-5p, mmu-miR-124-3p, mmu-miR-190a-5p, mmu-miR-19b-3p, mmu-miR-758-3p, mmu-miR-130a-3p, mmu-mir-132, mmu-miR-29b-3p, mmu-miR-206-3p, mmu-miR-136-5p, mmu-miR-107-3p, mmu-miR-15a-5p, mmu-miR-20a-5p, mmu-miR-301b-3p,
mmu-miR-200b-3p, mmu-miR-200c-3p, mmu-miR-1a-3p, mmu-let-7b-5p, mmu-miR-34b-5p, mmu-miR-30e-5p, mmu-miR-155-5p, mmu-miR-24-3p, mmu-miR-133a-5p, mmu-miR-34a-5p, mmu-miR-10b-5p, mmu-miR-137-3p, mmu-miR-541-5p, mmu-miR-223-3p, mmu-miR-103-3p, mmu-miR-132-3p, mmu-miR-17-5p, mmu-miR-9-5p, mmu-miR-26a-5p, mmu-miR-486a-5p, mmu-miR-106b-5p, mmu-miR-219a-5p, mmu-miR-29a-3p
